# H3K9me3 Chondrocytes from Bone Marrow Derived Mesenchymal Stem Cell Cultured Cells

Organism: Homo sapiens
Source: Enrichr library Epigenomics Roadmap HM ChIP-seq
Set type: genes marked by a histone modification in a cell type, from ChIP-seq
Resource: http://www.roadmapepigenomics.org/

Genes (144):
MEGF10, MSL3, SNAP91, FAM90A17, FAM90A18, VAX1, FTHL17, MIR329-2, KIR3DL2, KIR2DS4, MIR329-1, TBC1D30, OR5AP2, FAM90A2P, KIR2DS5, SIX6, PPEF1, REG3A, KIR3DL1, HSP90AB3P, HSP90AB1, ICAM5, OR4N4C, KIR2DL2, OR10H4,
OR1F2P, KIR3DP1, FTH1P19, SSTR1, KIR3DS1, KSR2, PAX9, MIR1251, PRRG3, CYP2J2, MS4A2, FAM90A15, MAGEC2, FAM90A12, TARM1, ANK3, OR9G4, CHFR, OR4K1, GLB1L3, RIMS4, KIR2DL3, CDX4, FAM181A, ZNF780B,
OR4N2, FAM90A27P, GRHL2, MIR382, SRD5A2, KIR2DL5A, ZCCHC18, SHANK2, FAM90A13, CCNA1, SNX16, KIR2DL4, MIR668, KIR3DL3, GHSR, SHE, FAM90A16, PCDH17, KIR2DP1, REG3G, FAM90A22, OTP, RASSF10, MGAT4A, FAM90A20,
KIR2DL1, VGLL2, ARHGAP39, KCNA3, FAM90A19, FAM90A10, MTUS2, JAKMIP1, FAM90A7, FOXB1, FAM90A14, KIF2B, KIR2DS2, FAM90A26, FAM90A9, USP29, MTMR1, OR1B1, OR10H3, MIR196A1, PAX5, EPHA7, PCDHB5, ZNF418, SDR42E1,
ZNF780A, DCAF12L2, FAM90A8, MIR433, FAM90A5, OR4N4, KIR2DS1, FLT3, FAM90A24, LGR5, FAM90A23, ZCCHC12, ESRRG, HEY2, KIR2DS3, MSL3B, MIR431, WT1, SERPINA9, GBX2, KIR2DL5B, SLC6A15, WT1-AS, OR4D5, MIR134,
UCP1, PCDH8, NOS3, LIN28B, MIR485, FAM90A1, DCAF12L1, FAAH, GPR101, LHX1, PRSS38, ZIC1, OR1F1, CADPS, PCDH10, HOXD3, NKX3-2, ZNF354C, PCP4L1
